Organism: Rattus norvegicus
Source: miEAA, GO Annotations indirect mature

microRNAs (1):
- rno-miR-200a-3p

microRNA set: morphogenesis of embryonic epithelium (GO:0016331)
